Other and unspecified congenital anomalies
Homo sapiens, Enrichr library PheWeb 2019

Set type: genes mapped to variants associated with a trait
Resource: http://pheweb.sph.umich.edu/

Genes (16):
- TIMD4 (T cell immunoglobulin and mucin domain containing 4)
- MSANTD2 (Myb/SANT DNA binding domain containing 2)
- AGR3 (anterior gradient 3, protein disulphide isomerase family member)
- IL16 (interleukin 16)
- GPAM (glycerol-3-phosphate acyltransferase, mitochondrial)
- GBP6 (guanylate binding protein family member 6)
- MAS1L (MAS1 proto-oncogene like, G protein-coupled receptor)
- SH3RF2 (SH3 domain containing ring finger 2)
- KCNB2 (potassium voltage-gated channel subfamily B member 2)
- KCNQ4 (potassium voltage-gated channel subfamily Q member 4)
- RYK (receptor like tyrosine kinase)
- OTOL1 (otolin 1)
- CBX7 (chromobox 7)
- POMP (proteasome maturation protein)
- FSTL4 (follistatin like 4)
- SGCD (sarcoglycan delta)
